congenital myopathy 17
Homo sapiens, Alliance of Genome Resources disease annotations

A congenital myopathy that is characterized by hypotonia and respiratory insufficiency present at birth with associated with high diaphragmatic dome on imaging and that has material basis in homozygous mutation in the MYOD1 gene on chromosome 11p15.

Identifier: DOID:0081349
Synonyms: CMYO17; CMYP17; congenital myopathy with diaphragmatic defects, respiratory insufficiency, and dysmorphic facies; MYOD1-RELATED CONDITION; MYODRIF; MYOPATHY, CONGENITAL, DUE TO MYOD1 DEFICIENCY
Parent terms: is a autosomal recessive disease; is a congenital myopathy; is a respiratory failure; is a Facies
Evidence codes: IAGP association of genotype and phenotype

Associated genes (1):
- MYOD1 (myogenic differentiation 1): implicated, IAGP
